# cytosolic proteasome complex (GO:0031597)

Organism: Caenorhabditis elegans
Source: WormEnrichr library Coexpression Predicted GO Cellular Component 2018
Set type: genes predicted for the term from their co-expression with genes already linked to it

Genes (110):
- cpb-3 (Cytoplasmic polyadenylation element-binding protein 3)
- tbp-1 (TATA-box-binding protein)
- Y45F3A.9 (rRNA methyltransferase 1, mitochondrial)
- msh-2 (DNA mismatch repair proteins mutS family domain-containing protein)
- sucl-2 (Succinate--CoA ligase)
- immt-2 (MICOS complex subunit MIC60-2)
- asb-1 (ATP synthase F(0) complex subunit B1, mitochondrial)
- cpb-1 (Cytoplasmic polyadenylation element-binding protein 1)
- gpd-1 (Glyceraldehyde-3-phosphate dehydrogenase 1)
- cdc-48.2 (Transitional endoplasmic reticulum ATPase homolog 2)
- tbc-2 (PH domain-containing protein)
- rad-54.L (DNA repair and recombination protein RAD54-like)
- snpc-1.2 (SNAPc (Small Nuclear RNA Activating Complex) homolog)
- uba-1 (E1 ubiquitin-activating enzyme)
- mex-5 (Zinc finger protein mex-5)
- edc-3 (DFDF domain-containing protein)
- rnp-8 (RRM domain-containing protein)
- wee-1.3 (Membrane-associated tyrosine- and threonine-specific cdc2-inhibitory kinase wee-1.3)
- npp-9 (Nuclear Pore complex Protein)
- nasp-2 (Tetratricopeptide SHNi-TPR domain-containing protein)
- rpn-1 (26S proteasome non-ATPase regulatory subunit 2)
- tbb-1 (Tubulin beta chain)
- ufd-3 (PUL domain-containing protein;Ubiquitin fusion degradation protein 3 homolog)
- rga-3 (Rho-GAP domain-containing protein)
- pbs-5 (Proteasome subunit pbs-5)
- ima-2 (Importin subunit alpha-2)
- cdc-48.1 (Transitional endoplasmic reticulum ATPase homolog 1)
- spn-4 (RRM domain-containing protein)
- dsb-1 (Double-Strand Break factor)
- dvc-1 (DNA-dependent metalloprotease dvc-1)
- pos-1 (RNA-binding protein pos-1)
- usp-5 (Ubiquitin carboxyl-terminal hydrolase)
- cgh-1 (ATP-dependent RNA helicase cgh-1)
- meg-4 (J domain-containing protein)
- rpn-10 (26S proteasome non-ATPase regulatory subunit 4)
- ntl-2.2 (NOT2/NOT3/NOT5 C-terminal domain-containing protein)
- bath-41 (BTB and MATH domain-containing protein 41)
- fsn-1 (F-box/SPRY domain-containing protein 1)
- rpt-4 (putative 26S proteasome regulatory subunit 10B)
- pas-4 (Proteasome subunit alpha type-7)
- plk-2 (Serine/threonine-protein kinase plk-2)
- usp-14 (Ubiquitin carboxyl-terminal hydrolase 14)
- hop-1 (Presenilin hop-1)
- pam-1 (Puromycin-sensitive aminopeptidase)
- drp-1 (Dynamin-1-like protein drp-1)
- cchl-1 (putative holocytochrome-c-type synthase)
- pbs-4 (Proteasome subunit beta type-2)
- pold-1 (DNA polymerase delta catalytic subunit)
- tdpt-1 (5'-tyrosyl-DNA phosphodiesterase)
- F44E7.4 (Insulin-degrading enzyme)
- mre-11 (Double-strand break repair protein mre-11)
- zyg-11 (Early embryogenesis protein zyg-11)
- ZK858.6 (Transmembrane 9 superfamily member)
- htp-1 (HORMA domain-containing protein)
- rpt-2 (putative 26S proteasome regulatory subunit 4)
- ced-3 (Cell death protein 3 subunit p17)
- cdc-25.1 (M-phase inducer phosphatase cdc-25.1)
- wdr-4 (tRNA (guanine-N(7)-)-methyltransferase non-catalytic subunit)
- air-1 (Aurora kinase)
- eif-2A (Eukaryotic translation initiation factor 2A)
- pbs-6 (Proteasome subunit beta type-1)
- rpn-9 (26S proteasome non-ATPase regulatory subunit 13)
- pbs-3 (Proteasome subunit beta type-3)
- pbs-2 (Proteasome subunit beta)
- meg-1 (Protein meg-1)
- cas-2 (C-CAP/cofactor C-like domain-containing protein)
- cyb-2.2 (Cyclin N-terminal domain-containing protein)
- such-1 (Suppressor of spindle checkpoint defect 1)
- wago-1 (Argonaute protein wago-1)
- glp-1 (glp-1/Notch intracellular domain)
- T12C9.7 (CYCLIN domain-containing protein;Cyclin-like domain-containing protein)
- usip-1 (U6 snRNA-specific terminal uridylyltransferase)
- mut-7 (Exonuclease mut-7)
- rpt-5 (26S protease regulatory subunit 6A)
- act-2 (Actin-2)
- him-3 (HORMA domain-containing protein)
- sdha-2 (Succinate dehydrogenase)
- C56A3.8 (Phosphatidylinositol 4-kinase type 2)
- asfl-1 (putative histone chaperone asf-1-like protein)
- rpt-1 (26S proteasome regulatory subunit 7)
- rpn-5 (PCI domain-containing protein)
- pbs-7 (Proteasome subunit beta)
- gld-3 (Defective in germ line development protein 3)
- pas-1 (Proteasome subunit alpha type-6)
- rcor-1 (REST corepressor rcor-1)
- hrde-1 (Argonaute protein hrde-1)
- zyg-12 (Zygote defective protein 12)
- mex-1 (C3H1-type domain-containing protein)
- puf-5 (Pumilio domain-containing protein 5)
- deps-1 (P-granule-associated protein deps-1)
- mcm-2 (DNA replication licensing factor MCM2)
- gpd-4 (Glyceraldehyde-3-phosphate dehydrogenase 4)
- plk-1 (Serine/threonine-protein kinase plk-1)
- meg-2 (Protein meg-2)
- pie-1 (Pharynx and intestine in excess protein 1)
- dgtr-1 (Acyltransferase)
- rpn-2 (26S proteasome non-ATPase regulatory subunit 1)
- gla-3 (C3H1-type domain-containing protein)
- ppw-1 (Piwi domain-containing protein)
- oma-2 (CCCH-type zinc finger protein oma-2)
- ima-1 (Importin subunit alpha-1)
- mex-6 (Zinc finger protein mex-6)
- rad-51 (DNA repair protein RAD51 homolog)
- cyb-2.1 (G2/mitotic-specific cyclin-B)
- rpt-3 (putative 26S proteasome regulatory subunit 6B)
- pas-2 (Proteasome subunit alpha type-2)
- F52B5.2 (Protein kinase domain-containing protein)
- atx-3 (Ataxin-3 homolog)
- sep-1 (Separin homolog sep-1)
- pas-7 (Proteasome subunit alpha type-3)
